Organism: Homo sapiens
Source: miEAA, miRPathDB KEGG mature

microRNAs (7):
hsa-miR-126-3p, hsa-miR-145-5p, hsa-miR-146a-3p, hsa-miR-146a-5p, hsa-miR-345-5p, hsa-miR-503-3p, hsa-miR-7152-3p

microRNA set: Intestinal immune network for IgA production
